Organism: Mus musculus
Source: Mouse Genome Informatics, Mammalian Phenotype annotations of single-gene genotypes

Genes whose perturbation gives this phenotype (28):
- Acp4 (acid phosphatase 4): Acp4<em1Jcch>/Acp4<em1Jcch>
- Amelx (amelogenin, X-linked): Amelx<tm1Msnd>/Amelx<tm1Msnd> PMID:16707492; Amelx<tm2Msnd>/Amelx<tm2Msnd> PMID:16707492; Amelx<Rgsc888>/Amelx<+>; 3 more
- Amtn (amelotin): Amtn<tm1Tigm>/Amtn<tm1Tigm> PMID:25715379
- Cnnm4 (cyclin M4): Cnnm4<tm1a(EUCOMM)Wtsi>/Cnnm4<tm1a(EUCOMM)Wtsi> PMID:24339795
- Eda (ectodysplasin-A): Eda<Ta>/Y PMID:5893447
- Edaradd (EDAR associated via death domain): Edaradd<cr>/Edaradd<cr> PMID:5893447
- Enam (enamelin): Enam<Rgsc395>/Enam<+> PMID:15649948; Enam<Rgsc514>/Enam<+> PMID:15649948; Enam<Rgsc521>/Enam<+> PMID:15649948; 3 more
- Fam20a (FAM20A, golgi associated secretory pathway pseudokinase): Fam20a<tm1Lex>/Fam20a<tm1Lex> PMID:22732358
- Itga11 (integrin alpha 11): Itga11<tm1Dgul>/Itga11<tm1Dgul> PMID:17420280
- Klk4 (kallikrein related-peptidase 4 (prostase, enamel matrix, prostate)): Klk4<tm1.1Jpsi>/Klk4<tm1.1Jpsi> PMID:19578120
- Lama3 (laminin, alpha 3): Lama3<tm1Crt>/Lama3<tm1Crt> PMID:10366601
- Lrp4 (low density lipoprotein receptor-related protein 4): Lrp4<tm1Her>/Lrp4<tm1Her> PMID:20018657
- Ltbp3 (latent transforming growth factor beta binding protein 3): Ltbp3<tm1Bdvc>/Ltbp3<tm1Bdvc> PMID:25669657
- Mast4 (microtubule associated serine/threonine kinase family member 4): Mast4<em1Sjkm>/Mast4<em1Sjkm> PMID:38945953
- Mmp20 (matrix metallopeptidase 20 (enamelysin)): Mmp20<tm1Jdb>/Mmp20<tm1Jdb> PMID:12393861
- Nfe2l2 (nuclear factor, erythroid derived 2, like 2): Nfe2l2<tm1Mym>/Nfe2l2<tm1Mym> PMID:15265007; Nfe2l2<tm1Mym>/Nfe2l2<+> PMID:15265007
- Pitx2 (paired-like homeodomain transcription factor 2): Pitx2<tm4(cre)Jfm>/Pitx2<+> PMID:27369589
- Postn (periostin, osteoblast specific factor): Postn<tm1Kudo>/Postn<tm1Kudo> PMID:16497272; Postn<tm1Sjc>/Postn<tm1Sjc> PMID:16314533; Postn<tm1Sjc>/Postn<tm1Sjc> PMID:23505553
- Ptch1 (patched 1): Ptch1<mes>/Ptch1<mes> PMID:20018657
- Relt (RELT tumor necrosis factor receptor): Relt<em1Jpsi>/Relt<em1Jpsi> PMID:30506946
- Rogdi (rogdi homolog): Rogdi<tm1.2Ics>/Rogdi<tm1.2Ics> PMID:38172607
- Runx2 (runt related transcription factor 2): Runx2<tm1Mjo>/Runx2<tm1Mjo> PMID:10357935
- Slc10a7 (solute carrier family 10 (sodium/bile acid cotransporter family), member 7): Slc10a7<tm1a(EUCOMM)Hmgu>/Slc10a7<tm1a(EUCOMM)Hmgu> PMID:30082715
- Slc24a4 (solute carrier family 24 (sodium/potassium/calcium exchanger), member 4): Slc24a4<tm1.1Hazh>/Slc24a4<tm1.1Hazh> PMID:23375655
- Tgfb1 (transforming growth factor, beta 1): Tgfb1<tm1(Tgfb3)Kul>/Tgfb1<tm1(Tgfb3)Kul> PMID:24056369
- Tnn (tenascin N): Tnn<tm1b(KOMP)Wtsi>/Tnn<tm1b(KOMP)Wtsi> PMID:33552067
- Vwde (von Willebrand factor D and EGF domains): Vwde<em1Iwto>/Vwde<em1Iwto> PMID:34957547
- Wdr72 (WD repeat domain 72): Wdr72<tm1a(KOMP)Wtsi>/Wdr72<tm1a(KOMP)Wtsi> PMID:25008349

Further genes annotated to more specific terms (17):
Adgrf2 Agpat2 Ambn Bcl11b Dmp1 Fam20c Fgf10 Gja1 Grem2 Irx1 Lamc2 Msx2 Nectin1 Odaph Pax9 Sp3 Sp6

Phenotype: abnormal enamel morphology
any structural anomaly of the hard outer coating of the exposed portion of the tooth
Identifier: MP:0002576
Parent terms: is a abnormal tooth hard tissue morphology
Child terms with annotated genes: reduced enamel thickness (11); delaminated enamel (2); abnormal enamel rod pattern (8); absent enamel (6); enamel pits (4); abnormal enamel development (27)
